Organism: Homo sapiens
Source: ChEA3 tissue library, prostate
Content: genes co-expressed with the factor in samples of this tissue

Co-expressed genes (300):
EIPR1, POMGNT2, TMEM115, CCDC71, MON1A, CYB561D2, SLC25A38, TUSC2, LMAN2L, SNX17, PTRHD1, ELP6, CCDC51, THAP4, SPR, IFRD2, QARS, ATRAID, ARPC4, PRADC1, BCS1L, NCKIPSD, JTB, PSMB4, SLC5A6,
RDH14, HYAL3, TMEM177, ACTR1B, RRP9, HYAL2, B4GALT3, MZT2B, MAIP1, SLC25A20, MRPL55, KLHDC8B, TRAIP, USP39, POLE4, TMEM42, ABHD14A, CCT7, PSMD4, HAX1, USF1, SCAMP3, BRK1, HTRA2, TEX261,
TOMM40L, SMYD5, JAGN1, TPRA1, ATP6V1E2, RNF181, MRPL9, RPL37A, TEX264, FAHD2CP, SEC13, CHST10, MSTO1, STK25, TCTA, MORN2, NAXE, AAMP, RPIA, DPM3, ITGB1BP1, PARL, C2orf76, PCGF1, RPS7,
TMEM150A, NAA80, BLOC1S4, OXSM, MRPL53, LMAN2, TMEM129, TMEM9, MRPS21, WDR54, MRPL24, UQCRC1, SSR2, CNOT11, KRT8P12, TRMT61B, ARF1, VMA22, PDCL3, FAHD2B, PFDN2, ABHD14A-ACY1, ATRIP, CNPPD1, ABCF3,
TSLIG3A, AC006011.4, CCT3, PPM1G, RNF25, UCN, NCBP2AS2, NDUFAF3, KRTCAP3, FASTK, SLC39A3, TMEM198, RPN1, SUCLG1, SLC66A3, TMA7, NPRL2, GTF3C2, ABHD14B, SNORC, BABAM2, CAMK1, TMEM81, WDR46, RP11-474G23.1,
PACC1, GPS1, LTAP1, MTX2, USP19, PHF5A, PDIA6, FLAD1, TMEM214, ABCB6, DOK1, CENPO, GMPPA, ANKRD39, SNAPIN, MAPKAPK3, RPL32, COX5B, PPOX, ABT1, POLR2H, DPY30, GPX1, PSMD3, PTGES2,
ADGRF3, MTX1, DAP3, AUP1, PJVK, AL513523.1, AL513523.2, EEF1B2, MDH1, DDX1, VPS72, ZNF513, TADA3, YIF1A, IMMT, TREX1, POP7, PSMG3, CHCHD4, AP2M1, C3orf18, OST4, IMPDH2, MRPS9, BYSL,
SF3B5, FCRLB, CCDC12, ILF2, C1orf53, C2orf42, ATP5ME, PSMD8, MANF, VAX2, BAP1, THEM6, UFC1, DDX41, RBM45, PSEN2, CFAP184, RP11-694I15.7, LNP1, CMTM8, ZFAND2B, ERCC3, TSPAN17, TWF2, BABAM1,
XXCOS-LUCA11.5, SHISA5, NDUFC1, AC013264.1, CHCHD2, RPL29, CCDC121, STK11IP, THAP11, FKBPL, DDX49, BRPF1, MRPS18A, HADHB, PUF60, DGCR6L, GSS, COPS9, DNPEP, TSTD1, INO80B-WBP1, AC093162.5, CLPP, TNIP2, CD320,
PDE6D, ACP1, ALG1, SHISA4, ELAC2, COA6, ASPRV1, TMEM37, MRPS24, NHP2, MAEA, BOLA1, IRAK1, RPS23, ZNF672, PMVK, PSMD2, RNF5, MCRS1, RPL15, TMED9, MRPL38, RP11-111H13.1, CHAC2, PSMC4,
MRPL33, STOML2, DTYMK, PYCR2, TMEM250, HSPE1-MOB4, COQ2, ZMYND10, SIX2, LRRC61, GUK1, CIMIP2C, LYG1, R3HCC1, CDK5, ATP5MC3, GLB1, TMEM147, KRTCAP2, DAP, SURF4, SPATA31H1, MRPL4, CGREF1, DOLK,
RUSC1, EXOSC7, TMEM203, WDR18, UBL4A, WDR53, DDX56, MATN3, SLC41A3, PRDX6, LSM2, RPUSD1, SNRPC, MRPS12, SLC27A4, RPP25L, SMPD4, MRPS34, SSNA1, STRA13, OR7E91P, SLC35A4, PARK7, DNPH1, PAXX

Transcription factor: PREB (prolactin regulatory element binding)
